Term: TNF receptor-associated periodic syndrome
Species: Homo sapiens
Database: DISEASES (Jensen lab), knowledge channel; confidence from 1 to 5
Description: An autoinflammatory disease characterized by recurrent fever, abdominal pain, localized tender skin lesions, arthralgia and myalgia associated with skin, joint, ocular and serosal inflammation that has material basis in heterozygous mutation in the TNFRSF1A gene on chromosome 12p13.
Identifier: DOID:0090018
Synonyms: autosomal dominant familial periodic fever; familial hibernian fever; FHF; FPF; hibernian fever; TNF receptor 1-associated periodic syndrome
Parent terms: is a autosomal dominant disease; is a autoinflammatory disease; is a Hereditary Autoinflammatory Diseases

Genes annotated directly (3):
- SAA1 (serum amyloid A1): confidence 3, AmyCo
- SAA2 (serum amyloid A2): confidence 3, AmyCo
- TNFRSF1A (TNF receptor superfamily member 1A): confidence 5, MedlinePlus
